Transcription factor: ZNF544 (zinc finger protein 544)
Species: Homo sapiens
Database: DoRothEA, low-confidence levels D and E
Confidence scale: A (highest, curated) to E (lowest, predicted from motifs or co-expression)

Confidence E, positive mode of regulation (144):
AARS2 ACAD9 ANAPC7 ANKEF1 ANKRD54 AP4S1 APOBEC3F ARFGAP2 ATF7IP2 BTRC C17orf75 C4orf36 C5orf63 CEP41 CEP43 CLBA1 CMTR2 COPS4 COQ4 CRAMP1 CROT DCTN5 EIPR1 EXOG EYA3
FAHD2B FDXACB1 FIGNL1 GDPGP1 GTF2H3 GTPBP10 GYPC IMMP1L ITFG2 IVD KLHL18 L3MBTL2 LDAH LIAS MAGOHB MANEAL MECR MED20 METTL2A METTL2B MGME1 MRPS25 MRPS27 MSH2 MTG2
NAP1L4 NCBP1 NRDE2 NUDT6 NVL ORC4 PCYOX1L PGBD4 PIN4 POLR3B PPAT PPIP5K1 PRMT7 PRR3 PTCD2 PTCD3 QRSL1 RAD51D RAE1 RNF207 RSPH3 SAAL1 SDR42E1 SLC16A14 SLC25A17
SLC39A9 SMARCAD1 SMIM7 SPAG16 SPDYE3 SPRYD4 SRPRB STEEP1 STRBP SUPT7L TARS2 TBCE TDRKH TFCP2 TGFB1 THEM4 TIMCC TRIM35 UMPS USP19 VANGL1 VPS52 VPS53 WDR33 XPNPEP3
ZBED8L ZC3H8 ZFP62 ZNF132 ZNF135 ZNF138 ZNF202 ZNF211 ZNF212 ZNF229 ZNF233 ZNF268 ZNF274 ZNF320 ZNF329 ZNF382 ZNF41 ZNF415 ZNF418 ZNF44 ZNF502 ZNF527 ZNF549 ZNF551 ZNF562
ZNF585B ZNF586 ZNF587 ZNF594 ZNF606 ZNF660 ZNF671 ZNF75A ZNF763 ZNF772 ZNF776 ZNF786 ZNF790 ZNF793 ZNF814 ZNF839 ZNF875 ZNHIT3 ZSCAN5A
